# iron metabolism disease

Organism: Caenorhabditis elegans
Source: Alliance of Genome Resources disease annotations
Evidence codes: IEA electronic annotation

Disorders in the processing of iron in the body: its absorption, transport, storage, and utilization. (From Mosby's Medical, Nursing, & Allied Health Dictionary, 4th ed)

Associated genes (17):
- aco-1 (Cytoplasmic aconitate hydratase): marker via orthology, IEA based on Ireb2 (Rno)
- dbl-1 (Protein dbl-1): implicated via orthology, IEA based on BMP6 (Hsa)
- H14N18.4 (Gamma-glutamyltranspeptidase 1): marker via orthology, IEA based on Ggt1 (Rno)
- gst-23 (Glutathione S-transferase): implicated via orthology, IEA based on GSTM1 (Hsa)
- smf-3 (NRAMP-like transporter smf-3): implicated via orthology, IEA based on SLC11A2 (Hsa)
- gpx-3 (Glutathione peroxidase 3): implicated via orthology, IEA based on GPX1 (Hsa)
- ftn-1 (Ferritin): implicated via orthology, IEA based on FTH1 (Hsa)
- C53D5.5 (Gamma-glutamyltranspeptidase 1): marker via orthology, IEA based on Ggt1 (Rno)
- Y7A9A.1 (Gamma-glutamyltranspeptidase 1): marker via orthology, IEA based on Ggt1 (Rno)
- frh-1 (Frataxin, mitochondrial): implicated via orthology, IEA based on YFH1 (Sce)
- smf-2 (NRAMP-like transporter smf-2): implicated via orthology, IEA based on SLC11A2 (Hsa)
- T03D8.6 (Gamma-glutamyltransferase;Gamma-glutamyltranspeptidase 1): marker via orthology, IEA based on Ggt1 (Rno)
- smf-1 (NRAMP-like transporter smf-1): implicated via orthology, IEA based on SLC11A2 (Hsa)
- ptl-1 (Microtubule-associated protein): implicated via orthology, IEA based on Mapt (Rno)
- ftn-2 (Ferritin): implicated via orthology, IEA based on FTH1 (Hsa), FTL (Hsa)
- sca-1 (Calcium-transporting ATPase): implicated via orthology, IEA based on Atp2a2 (Rno)
- gst-10 (Glutathione S-transferase P 10;glutathione transferase): implicated via orthology, IEA based on GSTM1 (Hsa)

Further genes annotated to more specific terms (35):
- apl-1 (Amyloid-beta-like protein)
- poml-4 (Arylesterase)
- B0395.3 (Choline/carnitine acyltransferase domain-containing protein)
- pnk-1 (Pantothenate kinase;pantothenate kinase)
- reps-1 (REPS (RalBP1-associated Eps domain-containing protein) homolog)
- cua-1 (P-type Cu(+) transporter)
- pnk-4 (4'-phosphopantetheine phosphatase)
- gcp-2.2 (N-acetylated-alpha-linked acidic dipeptidase 2)
- C45B2.6 (phospholipase A2)
- ndab-1 (Acyl carrier protein)
- fpn-1.2 (Solute carrier family 40 member)
- mec-6 (Mechanosensory abnormality protein 6)
- glb-34 (Globin domain-containing protein)
- glb-14 (Globin domain-containing protein)
- abts-4 (Anion exchange protein)
- ndab-2 (Acyl carrier protein)
- drag-1 (Repulsive guidance molecule B homolog drag-1)
- gpx-4 (Glutathione peroxidase)
- ipla-3 (Phospholipase A(2);phospholipase A2)
- poml-3 (SMP-30/Gluconolactonase/LRE-like region domain-containing protein)
- T05G5.5 (Dephospho-CoA kinase)
- atg-18 (Autophagy-related protein 18)
- epg-6 (Ectopic P granules protein 6)
- gcp-2.1 (Glutamate carboxypeptidase 2 homolog)
- cpi-1 (Cystatin cpi-1)
- ipla-2 (Intracellular phospholipase A2)
- gsr-1 (Glutathione reductase, mitochondrial)
- mys-1 (Histone acetyltransferase Tip60 homolog)
- cpi-2 (Cystatin cpi-2)
- ppcd-1 (Flavoprotein domain-containing protein)
- gpx-5 (Glutathione peroxidase)
- bcs-1 (Mitochondrial chaperone BCS1)
- Y65B4A.8 (Cytidyltransferase-like domain-containing protein)
- poml-2 (Arylesterase)
- fpn-1.1 (Solute carrier family 40 member)

Identifier: DOID:2351
Synonyms: disorder of iron metabolism; iron disorder; iron metabolism disorder; iron metabolism disorders
Parent terms: is a mineral metabolism disease
Child terms with annotated genes: neurodegeneration with brain iron accumulation (16); iron deficiency anemia (21); Hyperferritinemia (1); Iron Overload (9)
